# pyruvate biosynthetic process

Organism: Candida parapsilosis CDC317
Source: Gene Ontology annotations
Aspect: biological process
Evidence codes: IEA electronic annotation

The chemical reactions and pathways resulting in the formation of pyruvate, 2-oxopropanoate.

Genes annotated directly (1):
- CDC19 (pyruvate kinase): acts upstream of or within, IEA

Identifier: GO:0042866
Synonyms: pyruvate anabolism; pyruvate biosynthesis; pyruvate formation; pyruvate synthesis
Parent terms: is a pyruvate metabolic process; is a monocarboxylic acid biosynthetic process
